Transcription factor: CREB3L3 (cAMP responsive element binding protein 3 like 3)
Species: Homo sapiens
Database: ChEA3 tissue library, urinary
Content: genes co-expressed with the factor in samples of this tissue

Co-expressed genes (300):
UGT1A9 UGT2B7 SLC25A47 APOH UGT1A1 APOC4-APOC2 ASGR2 GUCA2B APOC3 DEFA5 SERPINC1 DEFA6 UGT2A3 F2 APOA4 MEP1A RP11-468N14.3 APOA5 HPX UGT1A4 UGT1A3 UGT2B17 APCS CLCA1 ORM1
HAO1 UGT2B29P CTD-2005D20.1 UGT2B10 ITIH1 UGT2B15 SI MAT1A UGT2B27P AHSG SERPINA11 VTN HP UGT2B4 RP11-1267H10.3 HPR RP4-608O15.3 LCT FGA CYP3A4 APOA1 CRP FGB CCL25 MYO1A
UGT1A6 ITIH3 CFHR5 FGG LYRM2 ALB RP11-468N14.5 RP11-468N14.09 ITIH4 AMBP TM6SF2 RP13-644M16.5 BTNL3 UGT2B26P ORM2 APOA2 C8B FABP1 AC114812.5 USP40 UGT1A11P PROSER1 VCF2 RP11-813N20.2 REG3A
C3P1 TF SLC22A1 UGT2B11 ECH1 S100A1 RP13-644M16.1 TAF12 RP11-704M14.2 UGT2A1 UGT1A10 SPOPL RBP4 HRG RP11-468N14.10 GPA33 SLC22A7 SERPINA7 CFHR2 ALPI OTC UGT1A2P RP11-618I10.1 RBP2 HCG4P11
REG1A RP11-468N14.11 ACADS CYP4A11 CDHR2 SLC5A1 RBP5 PMVK AGXT TM4SF5 RP11-468N14.6 APOBEC1 GJB1 SERPINF2 TMEM176A SLC28A1 MAOB CDHR5 C9 SCGN ACAA2 CIDEB CLRN3 FABP7 PKLR
CYP27A1 RASGRP2 OR2I1 CES2 RP11-393B14.2 GPT USH1C AKR1C4 KHK ECHDC3 LGALS2 SLC67A1 APOM RP11-468N14.8 DNAJB3P ACY3 UGT1A5 ACAA1 HGD FBP1 SLC39A5 HAAO GHDC ENPP7 ACBD4
RP13-644M16.4 HPN TTC38 RP3-454G6.2 TMEM37 CRYL1 SERPIND1 XXBAC-BPG116M5.17 CALML4 SCRN2 PROC PRAP1 VNN1 PGC GPD1 DECR2 DHRS4 SLC23A3 TMT1B GGT1 ITIH2 RP13-644M16.2 SLC22A11 MTHFS APOE
ECHS1 G6PC1 GSTA2 HDHD3 TST AZGP1 CYP2E1 RGN RIDA IMPA2 CYP4A22 TCN2 PEPD GRHPR UPB1 RP11-167N24.3 ASB13 MSRB1 APOC1 PDZK1IP1 CYB5A BHMT2 CHMP2A SLC22A6 PAK5
CAT CCL15-CCL14 ABCC6 FOLR1 SLC43A2 CXCL14 DTNA RENBP ACE2 C1orf115 IGFBP4 CISD3 HPD RP11-642E20.3 SELENBP1 NUCB1 PCK1 SLC22A12 C8A NAT8 GIP SLC25A42 HNF1A PCK2 TMEM140
DMBT1 LDHD DDC SLC23A1 SERPINA1 AC114812.10 SUSD2 SLC17A1 LAMTOR5 TKFC BBOX1 RP11-468N14.7 ACOT1 ALAD AQP8 ANPEP SLC13A2 RAMP3 SLC5A10 GLRX GSTA1 CLDN2 RTKN CNPPD1 HYAL1
AGT SORD PARP10 ACY1 RP11-1267H10.4 HSD17B14 SLC6A19 GOT1 GAMT GSTK1 RP11-468N14.4 SDSL PRODH2 SLC3A1 RORC TMEM176B GLYCTK OIT3 AC009014.3 SLC5A9 MLXIPL SLC7A9 AQP7 REEP6 NHERF4
DENND1C ACOT2 ATP6V1F TRPV4 FAAH OGDHL SLC17A3 TRIM15 TNFSF12 CFB PHYH PLG AOC1 TMEM86A SLC30A2 ACOX2 SMPDL3A SHMT1 ARSL ALDOB AGMAT XPNPEP2 TOM1 AGXT2 TMEM205
